Organism: Homo sapiens
Source: DisGeNET, all sources
Class: Neoplastic Process

Score below 0.1, mostly text-mined (48):
CDX2, CEACAM5, CEACAM3, CEACAM7, MRC1, PSG2, MIR21, KRAS, PIK3CA, AKT1, ALCAM, ASPH, BCL2, CD44, VCAN, ERBB2, FLT1, GUCY2C, IL1B, IL1RN, IL6, KCNQ1, MLH1, MMP2, MSH2,
MUC2, PEBP1, PIK3CB, PIK3CD, PIK3CG, PTGS2, RET, SOX9, SRY, STAT3, TYMS, VEGFA, AXIN2, MAP7, DKK1, CD274, RETREG1, IL22RA1, DDA1, MLKL, MACC1, MIR126, MIR215

Disease: Stage II Colon Cancer AJCC v7
UMLS: C3146257
